Gene set: smallpox
Species: Homo sapiens
Database: Harmonizome dataset GWASdb SNP-Disease Associations
Description: A viral infectious disease that results_in infection located_in skin, has_material_basis_in Variola virus, which is transmitted_by droplets from oral, nasal or pharyngeal mucosa, transmitted_by contact with the body fluids, or transmitted_by fomites. The infection results_in_formation_of lesions, first on the face, hands and forearms and later on the trunk. (Human Disease Ontology, DOID_8736)
Link: http://jjwanglab.org/gwasdb/gwasdb2/gwasdb2/go_trait/DOID:8736
Set type: disease
Association: gene-disease associations by manual GWAS curation
Measurement: genetic association by data aggregation from genome-wide association and other genetic association studies

Genes (72):
- DNAAF10 (dynein axonemal assembly factor 10)
- AHI1-DT (AHI1 divergent transcript)
- ZNF827 (zinc finger protein 827)
- RFT1 (RFT1 glycolipid translocator homolog)
- MKX (mohawk homeobox)
- MNAT1 (MNAT1 component of CDK activating kinase)
- MAMLD1 (mastermind like domain containing 1)
- TIMELESS (timeless circadian regulator)
- KCND3 (potassium voltage-gated channel subfamily D member 3)
- COL4A4 (collagen type IV alpha 4 chain)
- RAB14 (RAB14, member RAS oncogene family)
- DYNC1I1 (dynein cytoplasmic 1 intermediate chain 1)
- MTHFD2L (methylenetetrahydrofolate dehydrogenase (NADP+ dependent) 2 like)
- PHEX (phosphate regulating endopeptidase X-linked)
- MEX3C (mex-3 RNA binding family member C)
- CNTN5 (contactin 5)
- BCO2 (beta-carotene oxygenase 2)
- GRIN2B (glutamate ionotropic receptor NMDA type subunit 2B)
- ZHX2 (zinc fingers and homeoboxes 2)
- ARHGAP10 (Rho GTPase activating protein 10)
- IRAK4 (interleukin 1 receptor associated kinase 4)
- PDE4D (phosphodiesterase 4D)
- AGBL3 (AGBL carboxypeptidase 3)
- PRKCQ (protein kinase C theta)
- SPIRE1 (spire type actin nucleation factor 1)
- SLC15A1 (solute carrier family 15 member 1)
- LINC00486 (long independently transcribed non-coding RNA 486)
- CNTRL (centriolin)
- COL28A1 (collagen type XXVIII alpha 1 chain)
- GFRA3 (GDNF family receptor alpha 3)
- CAMKMT (calmodulin-lysine N-methyltransferase)
- RAB6B (RAB6B, member RAS oncogene family)
- LPP (LIM domain containing preferred translocation partner in lipoma)
- PRR16 (proline rich 16)
- DNAH3 (dynein axonemal heavy chain 3)
- PTCHD1 (patched domain containing 1)
- LTBP1 (latent transforming growth factor beta binding protein 1)
- KIF6 (kinesin family member 6)
- NDUFB6 (NADH:ubiquinone oxidoreductase subunit B6)
- TENM1 (teneurin transmembrane protein 1)
- DIP2C (DIP2 acetate--CoA ligase C (putative))
- ATP8A1 (ATPase phospholipid transporting 8A1)
- XKR4 (XK related 4)
- DAGLA (diacylglycerol lipase alpha)
- GREM2 (gremlin 2, DAN family BMP antagonist)
- SLC6A20 (solute carrier family 6 member 20)
- COL1A2 (collagen type I alpha 2 chain)
- DAB1 (DAB adaptor protein 1)
- GOLGA3 (golgin A3)
- UBE2D2 (ubiquitin conjugating enzyme E2 D2)
- DCHS2 (dachsous cadherin-related 2)
- BLK (BLK proto-oncogene, Src family tyrosine kinase)
- FKBP6 (FKBP prolyl isomerase family member 6 (inactive))
- SGK1 (serum/glucocorticoid regulated kinase 1)
- MECOM (MDS1 and EVI1 complex locus)
- SLC19A4P (solute carrier family 19 member 4, pseudogene)
- BCAS3 (BCAS3 microtubule associated cell migration factor)
- CYP2C8 (cytochrome P450 family 2 subfamily C member 8)
- TENM2 (teneurin transmembrane protein 2)
- SLC4A5 (solute carrier family 4 member 5)
- CSMD1 (CUB and Sushi multiple domains 1)
- RUNX1 (RUNX family transcription factor 1)
- STIMATE-MUSTN1 (STIMATE-MUSTN1 readthrough)
- DAPK1 (death associated protein kinase 1)
- UNC13C (unc-13 homolog C)
- RASAL2 (RAS protein activator like 2)
- ABHD17C (abhydrolase domain containing 17C, depalmitoylase)
- IL5RA (interleukin 5 receptor subunit alpha)
- ZNF732 (zinc finger protein 732)
- CACNA2D3 (calcium voltage-gated channel auxiliary subunit alpha2delta 3)
- RAB10 (RAB10, member RAS oncogene family)
- BCR (BCR activator of RhoGEF and GTPase)
